# ATM

Organism: Homo sapiens
Source: miEAA, miRTarBase mature

microRNAs (72):
hsa-miR-100-5p, hsa-miR-101-3p, hsa-miR-101-5p, hsa-miR-106a-5p, hsa-miR-1279, hsa-miR-1306-5p, hsa-miR-181a-5p, hsa-miR-181b-5p, hsa-miR-181c-5p, hsa-miR-181d-5p, hsa-miR-1827, hsa-miR-186-3p, hsa-miR-18a-3p, hsa-miR-18a-5p, hsa-miR-18b-5p, hsa-miR-1910-3p, hsa-miR-19b-3p, hsa-miR-203a-3p, hsa-miR-218-5p, hsa-miR-219b-3p, hsa-miR-223-3p, hsa-miR-2467-3p, hsa-miR-26a-5p, hsa-miR-302f, hsa-miR-30a-5p,
hsa-miR-30b-5p, hsa-miR-30c-5p, hsa-miR-30d-5p, hsa-miR-30e-5p, hsa-miR-3133, hsa-miR-3136-3p, hsa-miR-3144-3p, hsa-miR-3612, hsa-miR-374a-5p, hsa-miR-376c-3p, hsa-miR-377-3p, hsa-miR-378a-5p, hsa-miR-3929, hsa-miR-421, hsa-miR-4262, hsa-miR-432-5p, hsa-miR-4438, hsa-miR-4454, hsa-miR-4478, hsa-miR-4537, hsa-miR-4649-3p, hsa-miR-4695-5p, hsa-miR-4722-5p, hsa-miR-4735-3p, hsa-miR-4747-3p,
hsa-miR-4768-3p, hsa-miR-485-5p, hsa-miR-5007-3p, hsa-miR-543, hsa-miR-572, hsa-miR-650, hsa-miR-6504-3p, hsa-miR-6511a-5p, hsa-miR-665, hsa-miR-6746-5p, hsa-miR-6759-3p, hsa-miR-6771-5p, hsa-miR-6808-5p, hsa-miR-6840-3p, hsa-miR-6884-5p, hsa-miR-6893-5p, hsa-miR-7151-3p, hsa-miR-7155-3p, hsa-miR-7160-5p, hsa-miR-8070, hsa-miR-92a-3p, hsa-miR-940
